Complete androgen insensitivity syndrome
Homo sapiens, Orphanet rare diseases and associated genes

Complete androgen insensitivity syndrome (CAIS) is a form of androgen insensitivity syndrome (AIS), a disorder of sex development (DSD), characterized by the presence of female external genitalia in a 46,XY individual with normal testis development but undescended testes and unresponsiveness to age-appropriate levels of androgens.

Identifier: ORPHA:99429
Parent terms: is a Androgen insensitivity syndrome

Associated genes (1):
- AR (androgen receptor): disease-causing germline mutation(s), PMID:20301602
